vascular endothelial growth factor receptor binding
Homo sapiens, miEAA, miRPathDB GO Molecular function mature

microRNAs (4):
- hsa-miR-125a-5p
- hsa-miR-27b-3p
- hsa-miR-101-3p
- hsa-miR-205-5p
